Therapeutic Target Database, literature-reported target

Drugs by highest clinical status
Investigative: ISIS 116508; ISIS 116507; ISIS 116505

Function: Plays also a significant role in adipogenesis, as well as in the gluconeogenic pathway, liver regeneration, and hematopoiesis. The consensus recognition site is 5'-T[TG]NNGNAA[TG]-3'. Its functional capacity is governed by protein interactions and post-translational protein modifications. During early embryogenesis, plays essential and redundant functions with CEBPA. Has a promitotic effect on many cell types such as hepatocytes and adipocytes but has an antiproliferative effect on T-cells by repressing MYC expression, facilitating differentiation along the T-helper 2 lineage. Binds to regulatory regions of several acute-phase and cytokines genes and plays a role in the regulation of acute-phase reaction and inflammation. Plays also a role in intracellular bacteria killing. During adipogenesis, is rapidly expressed and, after activation by phosphorylation, induces CEBPA and PPARG, which turn on the series of adipocyte genes that give rise to the adipocyte phenotype. The delayed transactivation of the CEBPA and PPARG genes by CEBPB appears necessary to allow mitotic clonal expansion and thereby progression of terminal differentiation. Essential for female reproduction because of a critical role in ovarian follicle development. Restricts osteoclastogenesis: together with NFE2L1; represses expression of DSPP during odontoblast differentiation. Important transcription factor regulating the expression of genes involved in immune and inflammatory responses.
Class: mRNA target
Synonyms: Transcription factor CCAAT/enhancer-binding protein beta (mRNA); Transcription factor 5 (mRNA); TCF5 (mRNA); TCF-5 (mRNA); PP9092 (mRNA); Nuclear factor NF-IL6 (mRNA); Liver-enriched inhibitory protein (mRNA); Liver activator protein (mRNA); LIP (mRNA); LAP (mRNA); CCAAT/enhancer-binding protein beta (mRNA); C/EBP beta (mRNA)
Gene: CEBPB
Target: C/EBP beta messenger RNA (CEBPB mRNA)
